Gene set: PMC7409324 F3
Species: Homo sapiens
Database: Enrichr library PFOCR Pathways 2023
Study: PMC7409324
Set type: genes read from a pathway figure of a published paper
Resource: https://pfocr.wikipathways.org/

Genes (13):
- STAT2 (signal transducer and activator of transcription 2)
- IFNAR1 (interferon alpha and beta receptor subunit 1)
- IRF9 (interferon regulatory factor 9)
- TYK2 (tyrosine kinase 2)
- IFNAR2 (interferon alpha and beta receptor subunit 2)
- JAK1 (Janus kinase 1)
- STAT1 (signal transducer and activator of transcription 1)
- IFNGR2 (interferon gamma receptor 2)
- JAK2 (Janus kinase 2)
- IFNGR1 (interferon gamma receptor 1)
- IRF1 (interferon regulatory factor 1)
- STAT3 (signal transducer and activator of transcription 3)
- IFNG (interferon gamma)
